Gene list: PMC2585009__F7
Species: Homo sapiens
Database: Harmonizome dataset PFOCR Pathway Figure Associations 2023
Description: HIV-1 Activates Macrophages Independent of Toll-Like Receptors (Pathway Figure Optical Character Recognition, )
Study: PMC2585009
Link: https://pfocr.wikipathways.org/figures/PMC2585009__F7.html
Set type: pathway

Genes (16):
IRAK1 IRAK4 IRF3 MAL MYD88 TAB1 TAB2 TANK TBK1 TICAM1 TICAM2 TIRAP TLR3 TLR4 TNF TRAF6
